Organism: Homo sapiens
Source: DSigDB
Evidence: ChEMBL activity

Targets (5):
- CYP1A2 (cytochrome P450 family 1 subfamily A member 2)
- CYP3A4 (cytochrome P450 family 3 subfamily A member 4): Potency 7943.3 nM
- CYP2D6 (cytochrome P450 family 2 subfamily D member 6 (gene/pseudogene))
- CYP2C9 (cytochrome P450 family 2 subfamily C member 9)
- CYP2C19 (cytochrome P450 family 2 subfamily C member 19)

Compound: Pulmicort Nebuamp
